Organism: Caenorhabditis elegans
Source: Gene Ontology annotations
Aspect: molecular function
Evidence codes: IPI physical interaction

Genes annotated directly (1):
- sma-10 (Leucine-rich repeats and immunoglobulin-like domains protein sma-10): enables, IPI with daf-4 PMID:20502686

GO term: type II transforming growth factor beta receptor binding
Binding to a type II transforming growth factor beta receptor.
Identifier: GO:0005114
Synonyms: TGF-beta type II binding; transforming growth factor beta receptor type II binding; type II TGF-beta binding
Parent terms: is a transforming growth factor beta receptor binding
